Organism: Homo sapiens
Source: miEAA, NPInter mature

microRNAs (38):
hsa-miR-101-3p, hsa-miR-106b-3p, hsa-miR-1208, hsa-miR-126-3p, hsa-miR-1264, hsa-miR-1278, hsa-miR-1305, hsa-miR-145-3p, hsa-miR-149-3p, hsa-miR-186-3p, hsa-miR-187-3p, hsa-miR-199a-3p, hsa-miR-199b-3p, hsa-miR-216a-3p, hsa-miR-22-3p, hsa-miR-224-3p, hsa-miR-296-3p, hsa-miR-299-3p, hsa-miR-3064-3p, hsa-miR-3065-3p, hsa-miR-324-3p, hsa-miR-338-3p, hsa-miR-409-5p, hsa-miR-4256, hsa-miR-4277,
hsa-miR-495-3p, hsa-miR-501-3p, hsa-miR-502-3p, hsa-miR-502-5p, hsa-miR-5688, hsa-miR-576-3p, hsa-miR-580-3p, hsa-miR-582-3p, hsa-miR-613, hsa-miR-6504-3p, hsa-miR-652-3p, hsa-miR-670-5p, hsa-miR-922

microRNA set: AP1G1
